# Basophils

Organism: Homo sapiens
Source: PanglaoDB
Organ: Immune system
Germ layer: Mesoderm

Canonical markers (73):
ACSS2 ADORA2B AQP9 BACE1 BMP4 CABLES1 CCL3 CCL4 CCR3 CD33 CD44 CD69 CDH1 CEBPA CPA3 DNASE2B E2F8 ENPP3 FADS1 FADS2 FAR2 FBXO9 FCER1A GABBR1 GATA2
GPC4 GPR183 GRM6 H1-3 H2AC6 HDC HGF HTR1B ID1 IFITM1 IGFBP7 IL3RA IL4 IL4R INF2 ITGAL ITGAM ITGAX ITGB7 JAZF1 L1CAM LAMA5 LTC4S MBOAT1 MS4A2
MS4A3 NFIL3 NPL OSBPL5 OTUB2 P2RY1 PDK3 PDZD4 PERP PIGY PLEKHG5 PLG RNF39 SLC26A3 SLC26A8 SNCAIP ST6GALNAC5 SUPT3H TEC TLR4 TULP3 UNC93A WRN
